Transcription factor: PGR (progesterone receptor)
Species: Homo sapiens
Database: ChEA3 tissue library, endocrine glands
Content: genes co-expressed with the factor in samples of this tissue

Co-expressed genes (300):
CEACAM16, HTR2B, CDCA4P4, EPHX1, AOX1, C3, TPD52L1, COQ8A, PDZRN3, NTSR2, KRT19P4, AC005077.5, SCD5, RP4-687K1.2, GS1-115G20.2, LY6D, AL138706.1, NXPH1, CYB561A3, ADRA2B, RP11-11M20.2, REG3G, RP11-14N4.1, APOE, UBE2Q2P11,
RP11-641C17.3, RP1-63P18.2, PCNPP5, RP11-674I16.2, BMPR2, RP11-346J10.2, TMEM200C, ALAD, DEXI, RP11-214K3.5, C2CD2, DDR2, RBM22P3, COBLL1, MTCO3P35, MINAR1, NHERF1, LAMB2, AC013286.1, GASK1B, DNER, RP11-60C6.8, SYNPO, DNAI3, BUB1B-PAK6,
SPANXN2, RNF152P1, AVPR1A, NEUROG3, ARHGEF40, ZNF444P1, CBLN4, FOSL2, RP11-544H14.1, MAP3K5, HGF, AC073072.1, RPE65, SHISA8, MYO7A, ABCB1, FAM43B, DPPA5P1, C7, PDGFD, RP11-383J24.2, SREBF1, GTF3AP2, STAT5B, RP5-875H3.2,
PKD2, KCNK2, HS6ST1, MTND2P30, CYCSP2, SHC3, AC006946.12, EMILIN1, RP11-108A14.2, PHACTR2, RANBP3L, IL1R1, RPL23AP90, AGPS-DT, KCNK3, PIK3R2, DDB1, RP11-17P16.2, RAPGEF4, SLC40A1, RP11-436M15.1, KLHL4, BABAM2, SPATA12, ABCC3,
NPY6RP, MTRNR2L12, HEYL, TOMM20P1, ITPR2, STAT5A, MFSD6, LAMC3, STEAP4, NDRG2, RP11-386I14.2, NPY1R, SUMO2P14, KLF14, CCK, AMIGO1, MBOAT7, RP11-317B7.2, PPP1R3G, SERINC5, TBC1D4, KCNQ1, TCAF1P1, C1RL, RP11-57B24.1,
RP11-115C21.4, POM121L4P, LRRC37A17P, NHSL3, RPL27P12, ALDH7A1P2, KRT8P44, ANKS1A, RPS3P1, NDRG4, FOXE3, RP11-575G13.3, ASTN1, RP11-258C19.4, KLHL29, CELA1, VEGFD, IGSF11, NUDT4, FAM135B, SPTBN2, PLCXD3, RP11-1236K1.8, RP11-1281K21.9, GATA6,
RP11-529J17.1, RP11-34H11.6, PPP1R11P2, RUNDC3B, TTLL11, OLFM1, CREBL2, VTN, ENOX2, NFASC, VEPH1, DMRTC2, DLG5, KNDC1, RP11-275F13.3, RORA, RP4-714D9.4, ITGA1, NADK, PSAT1P2, AUH, GNS, NEK7, DPYSL2, SH3RF3,
ADGRV1, ADAMTSL2, PGM5, SLC27A2, ABCA8, EPS15, SLC35F5, DAG1, NEURL1B, CXADRP2, RP11-712L6.8, AKR1B1, ALAS1, FADS2, DLEU7, FHL5, ABCG1, SERPINA5, SLC46A1, PCDHGB7, HOXA10, AGO1, GPC1, KCNJ5, NUDT4B,
NUDT4P2, EDNRB, YWHAQP6, AC013470.8, ZNF275, RP11-3B12.4, TMEM165, AGFG2, CTDSP2, PRKCA, C1orf21, B4GALT6, TBC1D9B, PTGFRN, HMGCLL1, H3P26, FBXO21, FERMT1, RP11-864J10.2, KCTD3, MOXD1, DACT2, PINK1, ZNF503, SLAIN1,
RP11-447H19.4, AP2A1, AC090283.3, RP11-1072C15.1, TBC1D2B, NPY5R, RP11-493G17.4, OLFM2, ATP10A, SSTR5, FNDC4, ATRNL1, RPL21P54, PI4KA, SPTBN1, USP22, CD14, PDXK, GPER1, AADAC, PALM2AKAP2, ITPRIPL2, ZNF219, WNT6, UBE2H,
SLC16A9, JADE2, TMTC1, C4B, LLGL1, PAX9, ABCA1, TLN1, AL132640.1, RARRES2, CDH23, CACHD1, HS3ST4, WNK3, AC008074.5, NCOA1, ALDH1L1, TSPYL1, CTSD, PCDHGA12, H6PD, CDH2, CAMK1, LRRC4, IL4R,
ARHGAP21, SUGCT, PDGFRB, EVX1, EXOC6B, C1QTNF1, CTSF, LUM, NACC2, NHLRC4, RP5-1047A19.6, RP11-63A23.2, MEGF8, KIF16B, PRLR, MYZAP, PDGFRA, IQSEC1, CYP17A1, SLCO2B1, HIPK2, RERG, KCND3, LLNLF-18A12.1, SLC12A2
